Structure: lung (part 7 of 12)
Species: Mus musculus
Database: Alliance of Genome Resources curated wild-type expression
Identifier: EMAPA:16728
Parent terms: is a organ; part of respiratory system
Child terms with annotated genes: left lung (367); right lung (359); alveolar system (180); lobar bronchus (171); bronchiole (247); lung epithelium (694); lung mesenchyme (456); lung vascular element (201); lung connective tissue (14); lung parenchyma (38); lung rudiment (32); lung lobe (11)
Aspect: anatomical structure
Further genes annotated only to more specific terms: 311

Genes expressed here, continued:
- Ltbp1: (TS28, northern) PMID:12711389; (TS17, immunohistochemistry) PMID:9931372
- Ltbp2: (TS28, knock-in reporter) PMID:24194600; (TS24, RNA in situ) PMID:9427531
- Ltbp3: (TS22, RNA in situ) PMID:25669657; (TS23, RNA in situ) PMID:21267068
- Ltbr: (TS28, RT-PCR); (TS28, northern) PMID:8586432
- Ltf: (TS28, RT-PCR) PMID:15222482
- Ltn1: (TS28, RT-PCR) PMID:12466854
- Luc7l: (TS28, northern) PMID:15474286; (TS28, RT-PCR) PMID:15474286
- Lum: (TS28, knock-in reporter) PMID:24194600
- Luzp1: (TS23, RNA in situ) PMID:21267068
- Lvrn: (TS28, RT-PCR) PMID:30745494
- Ly6e: (TS28, RT-PCR) PMID:28679758
- Ly6g5b: (TS28, RT-PCR) PMID:12079290
- Ly6g6c: (TS28, RT-PCR) PMID:12079290
- Ly6g6d: (TS28, RT-PCR) PMID:12079290
- Ly6g6e: (TS28, RT-PCR) PMID:12079290
- Ly6k: (TS28, RT-PCR) PMID:20920470; (TS28, immunohistochemistry) PMID:20920470
- Ly96: (TS28, northern) PMID:10891475
- Lyar (Ly1 antibody reactive clone): (TS23, RNA in situ) PMID:21267068
- Lyn: (TS28, RT-PCR)
- Lynx1: (TS22, RNA in situ) PMID:14681479
- Lypd1: (TS24, RT-PCR) PMID:36963497
- Lypd9: (TS23, RNA in situ) PMID:21267068
- Lypla2: (TS22, RNA in situ) PMID:14681479
- Lyve1: (TS26, immunohistochemistry) PMID:31083674; (TS26, immunohistochemistry) PMID:32001436; 3 more
- Lyz1: (TS25, RT-PCR) PMID:21408140
- Lyz2: (TS27, northern) PMID:9611252; (TS25, RT-PCR) PMID:21408140
- Lztr1: (TS22, RNA in situ) PMID:14681479
- M1ap: (TS25, RT-PCR) PMID:21408140
- M6pr: (TS21, RNA in situ) PMID:1319896; (TS23, RNA in situ) PMID:1319896; 1 more
- Macf1: (TS22, RNA in situ) PMID:11514586; (TS28, northern) PMID:8954775; 1 more
- Macir: (TS28, knock-in reporter) PMID:24194600
- Macrod2: (TS28, western) PMID:30227424; (TS26, RT-PCR) PMID:17586838; 3 more
- Macroh2a1: (TS22, RNA in situ) PMID:14681479
- Mad2l2: (TS28, RT-PCR) PMID:24356953; (TS28, western) PMID:23463509; 1 more
- Maf: (TS22, RNA in situ) PMID:30728831
- Mafa: (TS28, RT-PCR) PMID:14680841
- Mafb: (TS22, RT-PCR) PMID:19164599; (TS28, RT-PCR) PMID:19164599; 2 more
- Maff (Maf bZIP transcription factor F): (TS28, RT-PCR) PMID:10409670
- Mafg: (TS28, RT-PCR) PMID:10409670; (TS23, RNA in situ) PMID:21267068; 1 more
- Mafk (Maf bZIP transcription factor K): (TS28, RT-PCR) PMID:10409670; (TS28, northern) PMID:7706310
- Mag (myelin-associated glycoprotein): (TS28, RT-PCR)
- Mageb4: (TS28, RT-PCR) PMID:37451217
- Maged1: (TS28, RT-PCR) PMID:12204258; (TS26, RT-PCR) PMID:12204258; 3 more
- Mageh1: (TS22, RNA in situ) PMID:14681479
- Magi1: (TS28, northern) PMID:9395497; (TS28, western) PMID:9395497
- Magi3: (TS28, RT-PCR) PMID:15652357
- Majin: (TS28, RT-PCR) PMID:34326397
- Mak: (TS28, northern) PMID:8359591
- Mal: (TS23, RNA in situ) PMID:21267068
- Malat1: (TS28, northern) PMID:17270048; (TS28, RT-PCR) PMID:28819115
- Mamdc2: (TS28, RT-PCR) PMID:31202927
- Mamld1: (TS23, RNA in situ) PMID:21267068
- Man1a: (TS28, northern) PMID:17121831; (TS22, RNA in situ) PMID:14681479
- Man1a2: (TS22, RNA in situ) PMID:14681479; (TS28, RNA in situ) PMID:17121831; 6 more
- Man1c1: (TS28, northern) PMID:17121831
- Man2b1: (TS22, RNA in situ) PMID:14681479
- Manba: (TS22, RNA in situ) PMID:14681479
- Manf: (TS20, RNA in situ) PMID:18718866; (TS28, RT-PCR) PMID:18718866; 2 more
- Mansc1: (TS22, RNA in situ) PMID:14681479
- Maoa: (TS23, RNA in situ) PMID:21267068; (TS22, RNA in situ) PMID:14681479
- Maob: (TS22, RNA in situ) PMID:14681479
- Map1lc3b: (TS26, immunohistochemistry) PMID:24591579
- Map2k2: (TS22, RNA in situ) PMID:9149902; (TS22, RNA in situ) PMID:14681479
- Map2k3: (TS22, RNA in situ) PMID:14681479
- Map2k4: (TS22, RNA in situ) PMID:14681479; (TS28, northern) PMID:7997269
- Map2k6: (TS22, RNA in situ) PMID:14681479; (TS28, RT-PCR)
- Map2k7 (mitogen-activated protein kinase kinase 7): (TS20, RNA in situ) PMID:9405446; (TS28, northern) PMID:9405446; 2 more
- Map3k1: (TS28, RT-PCR)
- Map3k2: (TS22, RNA in situ) PMID:14681479
- Map3k5: (TS21, RNA in situ) PMID:17602894; (TS28, northern) PMID:9367868; 2 more
- Map3k7 (mitogen-activated protein kinase kinase kinase 7): (TS28, knock-in reporter) PMID:24194600
- Map3k7cl: (TS22, RNA in situ) PMID:14681479; (TS28, RT-PCR) PMID:12466854
- Map3k8: (TS28, knock-in reporter) PMID:24194600
- Map4: (TS28, northern) PMID:9626500
- Map4k1: (TS24, northern) PMID:9003777; (TS27, northern) PMID:9003777
- Map4k2: (TS28, RT-PCR)
- Map4k3: (TS22, RNA in situ) PMID:14681479
- Map4k4: (TS28, northern) PMID:9135144
- Map7: (TS28, western) PMID:9745708; (TS28, northern) PMID:9745708
- Mapk1: (TS28, northern) PMID:14566055; (TS20, immunohistochemistry) PMID:30254199; 10 more
- Mapk10: (TS28, RT-PCR) PMID:15474087
- Mapk13: (TS23, RNA in situ) PMID:21267068
- Mapk14: (TS24, RT-PCR) PMID:19559694; (TS20, RT-PCR) PMID:19559694; 8 more
- Mapk15: (TS28, knock-in reporter) PMID:24194600
- Mapk3: (TS26, immunohistochemistry) PMID:35682694; (TS23, western) PMID:23466739; 10 more
- Mapk4: (TS20, RNA in situ) PMID:16973613; (TS28, western) PMID:20956558; 2 more
- Mapk6: (TS28, northern) PMID:10657254; (TS28, western) PMID:20956558; 6 more
- Mapk7: (TS28, northern) PMID:12093914; (TS28, RT-PCR) PMID:11139578
- Mapk8: (TS26, western) PMID:12015964; (TS28, RT-PCR) PMID:15474087; 1 more
- Mapk8ip1: (TS28, northern) PMID:9235893; (TS26, RT-PCR) PMID:18324732; 1 more
- Mapk8ip2 (mitogen-activated protein kinase 8 interacting protein 2): (TS22, RNA in situ) PMID:14681479
- Mapk8ip3: (TS28, western) PMID:10629060; (TS26, RT-PCR) PMID:18324732; 2 more
- Mapk9: (TS28, northern) PMID:10230788
- Mapkapk2: (TS28, RT-PCR); (TS28, knock-in reporter) PMID:24194600; 1 more
- Mapkapk5 (MAP kinase-activated protein kinase 5): (TS22, RNA in situ) PMID:15538386; (TS22, RNA in situ) PMID:16973613; 2 more
- Mapkbp1: (TS28, knock-in reporter) PMID:24194600
- Mapre1: (TS28, RT-PCR)
- Marcks: (TS28, northern) PMID:8922669
- Marcksl1: (TS22, RNA in situ) PMID:14681479
- Mark3: (TS28, northern) PMID:8346215
- Mars1: (TS22, RNA in situ) PMID:14681479
- Mars2: (TS28, knock-in reporter) PMID:24194600
- Marveld1: (TS26, RT-PCR) PMID:28708243
- Marveld2: (TS28, knock-in reporter) PMID:24194600
- Mas1: (TS27, RT-PCR) PMID:7894489
- Mast3: (TS28, knock-in reporter) PMID:24194600
- Mat1a: (TS22, RNA in situ) PMID:14681479
- Mat2a (methionine adenosyltransferase 2A): (TS28, RT-PCR) PMID:30265288
- Mat2b: (TS28, RT-PCR) PMID:30265288; (TS22, RNA in situ) PMID:14681479
- Matcap2: (TS28, knock-in reporter) PMID:24194600
- Matn4: (TS26, RT-PCR) PMID:36920550; (TS28, RT-PCR) PMID:9771906; 2 more
- Mau2: (TS22, RNA in situ) PMID:14681479
- Maz: (TS22, RNA in situ) PMID:29432158; (TS22, RNA in situ) PMID:14681479
- Mbd5: (TS28, knock-in reporter) PMID:25001218
- Mbd6: (TS28, knock-in reporter) PMID:24194600
- Mbip: (TS22, RNA in situ) PMID:30728831; (TS23, RNA in situ) PMID:21267068
- Mbnl1: (TS24, RNA in situ) PMID:12915312; (TS28, western) PMID:22846424; 1 more
- Mbnl2: (TS24, RNA in situ) PMID:12915312; (TS23, RNA in situ) PMID:21267068; 1 more
- Mbnl3: (TS28, northern) PMID:12915312; (TS24, RNA in situ) PMID:12915312
- Mboat1: (TS22, RNA in situ) PMID:14681479
- Mboat2: (TS22, RNA in situ) PMID:14681479
- Mboat7: (TS28, western) PMID:23097495; (TS28, knock-in reporter) PMID:24194600; 1 more
- Mbp: (TS23, RNA in situ) PMID:9736652; (TS21, RT-PCR) PMID:17431699
- Mbtd1: (TS28, northern) PMID:21252303
- Mbtps2 (membrane-bound transcription factor peptidase, site 2): (TS24, RT-PCR) PMID:19638226; (TS26, RT-PCR) PMID:19638226; 3 more
- Mc1r: (TS25, RNA in situ) PMID:29316344
- Mc2r: (TS24, RT-PCR) PMID:21050473; (TS23, RNA in situ) PMID:21050473; 4 more
- Mcam: (TS28, knock-in reporter) PMID:24194600
- Mcc: (TS28, RT-PCR) PMID:22016184; (TS28, western) PMID:22016184
- Mccc1: (TS22, RNA in situ) PMID:14681479
- Mchr1: (TS26, RT-PCR) PMID:17901120
- Mcl1: (TS28, RT-PCR)
- Mcm10: (TS28, RT-PCR) PMID:21693137
- Mcm3ap: (TS22, RNA in situ) PMID:12466854; (TS28, RT-PCR) PMID:12466854
- Mcm5 (minichromosome maintenance complex component 5): (TS28, northern) PMID:9601985; (TS21, northern) PMID:9601985; 1 more
- Mcm7: (TS28, RT-PCR); (TS22, RNA in situ) PMID:14681479
- Mcm8: (TS23, RNA in situ) PMID:21267068
- Mcm9: (TS28, RT-PCR) PMID:21987787
- Mcoln1: (TS28, northern) PMID:11897010
- Mcrip1: (TS27, western) PMID:31240265
- Mcrs1: (TS28, knock-in reporter) PMID:24194600
- Mcts2: (TS20, RT-PCR) PMID:24063864; (TS23, RT-PCR) PMID:24063864; 3 more
- Mdh1: (TS22, RNA in situ) PMID:14681479
- Mdh2: (TS22, RNA in situ) PMID:17626619; (TS22, RNA in situ) PMID:14681479
- Mdk: (TS26, RT-PCR) PMID:17438133; (TS26, RT-PCR) PMID:17901120; 7 more
- Mdm2: (TS28, northern) PMID:8895579; (TS28, RT-PCR) PMID:8660994; 1 more
- Mdm4: (TS28, northern) PMID:8895579
- Mdp1: (TS28, knock-in reporter) PMID:24194600
- Me1: (TS28, RT-PCR) PMID:22154759; (TS22, RNA in situ) PMID:14681479; 2 more
- Me2 (malic enzyme 2, NAD(+)-dependent, mitochondrial): (TS22, RNA in situ) PMID:14681479
- Me3: (TS22, RNA in situ) PMID:14681479
- Mea1: (TS28, RT-PCR)
- Meak7: (TS28, RT-PCR) PMID:26668325
- Mecom: (TS28, northern) PMID:8108138; (TS28, northern) PMID:1893871; 2 more
- Mecp2: (TS28, western) PMID:11809720; (TS20, RNA in situ) PMID:15780747; 6 more
- Med1: (TS21, RNA in situ) PMID:9325263; (TS28, northern) PMID:9325263
- Med11: (TS28, knock-in reporter) PMID:24194600
- Med14: (TS22, RNA in situ) PMID:14681479; (TS23, RNA in situ) PMID:21267068
- Med15: (TS28, RT-PCR) PMID:14614146
- Mef2b: (TS28, northern) PMID:9443808
- Mef2c: (TS22, RNA in situ) PMID:14681479; (TS28, RT-PCR) PMID:31202927
- Meg3: (TS27, RT-PCR) PMID:19264764; (TS26, RT-PCR) PMID:17959172; 2 more
- Megf9: (TS28, northern) PMID:16981854
- Meioc: (TS28, RT-PCR) PMID:26742488; (TS21, RT-PCR) PMID:26742488
- Meis1: (TS28, northern) PMID:8950991; (TS23, RNA in situ) PMID:21267068
- Meis2: (TS22, RNA in situ) PMID:14681479; (TS21, RNA in situ) PMID:9337137; 2 more
- Meis3: (TS28, northern) PMID:8950991
- Melk: (TS28, RT-PCR) PMID:10417823; (TS22, RNA in situ) PMID:14681479
- Meltf: (TS28, RT-PCR) PMID:15716025
- Memo1: (TS28, RT-PCR) PMID:12466854; (TS22, RNA in situ) PMID:14681479; 1 more
- Men1: (TS21, northern) PMID:9824159; (TS28, RNA in situ) PMID:9824159; 3 more
- Meox2: (TS22, RNA in situ) PMID:9118475; (TS23, RNA in situ) PMID:21267068; 1 more
- Mertk: (TS28, northern) PMID:7784083
- Mesd: (TS28, northern) PMID:11247670
- Mest: (TS20, RT-PCR) PMID:19998061; (TS19, RT-PCR) PMID:19998061; 5 more
- Met: (TS19, northern) PMID:10588883; (TS21, northern) PMID:10588883; 1 more
- Metrn: (TS28, northern) PMID:15085178; (TS28, northern) PMID:18059000; 2 more
- Mettl16: (TS28, knock-in reporter) PMID:24194600
- Mettl2: (TS22, RNA in situ) PMID:14681479
- Mettl28: (TS28, knock-in reporter) PMID:24194600
- Mettl6: (TS22, RNA in situ) PMID:14681479
- Mfge8: (TS28, RT-PCR) PMID:15951990
- Mfng: (TS23, RNA in situ) PMID:21267068
- Mfsd11: (TS28, RT-PCR) PMID:27272503
- Mfsd8: (TS28, knock-in reporter) PMID:24194600
- Mgat2: (TS22, RNA in situ) PMID:14681479
- Mgat4a: (TS22, RNA in situ) PMID:14681479
- Mgat4b: (TS22, RNA in situ) PMID:14681479
- Mgl2: (TS28, RT-PCR) PMID:12016228
- Mgll: (TS22, RNA in situ) PMID:14681479
- Mgp: (TS28, RNase protection) PMID:7754814; (TS22, RNA in situ) PMID:7754814; 1 more
- Mgst1: (TS22, RNA in situ) PMID:14681479
- Mia: (TS19, RT-PCR) PMID:18342301
- Mib1: (TS28, northern) PMID:16061358
- Mib2: (TS28, northern) PMID:17987667; (TS28, northern) PMID:15824097
- Micos13: (TS28, knock-in reporter) PMID:24194600
- Micu1: (TS27, immunohistochemistry) PMID:30158529; (TS24, immunohistochemistry) PMID:30158529; 4 more
- Mid1: (TS28, RT-PCR) PMID:9342357; (TS22, RNA in situ) PMID:9467009
- Mid1ip1: (TS28, knock-in reporter) PMID:24194600
- Mid2: (TS22, RNA in situ) PMID:14681479
- Midn: (TS28, northern) PMID:10974535
- Mif: (TS22, RNA in situ) PMID:14681479
- Mims2: (TS28, knock-in reporter) PMID:24194600; (TS28, RT-PCR) PMID:30366982
- Minar2: (TS28, RT-PCR) PMID:35727972
- Minpp1: (TS22, RNA in situ) PMID:14681479
- Mir100: (TS19, RT-PCR) PMID:19559694; (TS17, RT-PCR) PMID:19559694; 1 more
- Mir103-1: (TS17, RT-PCR) PMID:19559694; (TS19, RT-PCR) PMID:19559694; 1 more
- Mir103-2: (TS28, RT-PCR) PMID:19559694; (TS19, RT-PCR) PMID:19559694; 1 more
- Mir106b: (TS28, RT-PCR) PMID:19559694; (TS28, RT-PCR) PMID:17597072; 6 more
- Mir107: (TS19, RT-PCR) PMID:19559694; (TS17, RT-PCR) PMID:19559694; 1 more
- Mir122: (TS17, RT-PCR) PMID:19559694; (TS28, RT-PCR) PMID:19559694; 1 more
- Mir124a-1: (TS19, RT-PCR) PMID:19559694; (TS28, RT-PCR) PMID:19559694; 2 more
- Mir124a-2: (TS19, RT-PCR) PMID:19559694; (TS28, RT-PCR) PMID:17462994; 2 more
- Mir124a-3: (TS19, RT-PCR) PMID:19559694; (TS28, RT-PCR) PMID:19559694; 1 more
- Mir125a: (TS17, RT-PCR) PMID:19559694; (TS28, RT-PCR) PMID:19559694; 1 more
- Mir125b-1: (TS19, RT-PCR) PMID:19559694; (TS17, RT-PCR) PMID:19559694; 1 more
- Mir125b-2: (TS19, RT-PCR) PMID:19559694; (TS17, RT-PCR) PMID:19559694; 1 more
- Mir126a: (TS28, northern) PMID:18694565; (TS26, RT-PCR) PMID:29118970; 5 more
- Mir126b: (TS28, RT-PCR) PMID:29118970; (TS26, RT-PCR) PMID:29118970
- Mir127: (TS20, RT-PCR) PMID:39382697; (TS28, RT-PCR) PMID:19559694; 3 more
- Mir128-1: (TS17, RT-PCR) PMID:19559694; (TS19, RT-PCR) PMID:19559694; 2 more
- Mir128-2: (TS28, RT-PCR) PMID:29453456
- Mir130a (microRNA 130a): (TS26, RT-PCR) PMID:23409087; (TS19, RT-PCR) PMID:19559694; 7 more
- Mir130b: (TS28, RT-PCR) PMID:19559694; (TS19, RT-PCR) PMID:19559694; 1 more
- Mir132: (TS17, RT-PCR) PMID:19559694; (TS19, RT-PCR) PMID:19559694; 1 more
- Mir133a-1: (TS28, RT-PCR) PMID:19559694; (TS19, RT-PCR) PMID:19559694; 1 more
- Mir133a-2: (TS19, RT-PCR) PMID:19559694; (TS28, RT-PCR) PMID:19559694; 1 more
- Mir133b: (TS17, RT-PCR) PMID:19559694; (TS28, RT-PCR) PMID:19559694; 1 more
- Mir134: (TS19, RT-PCR) PMID:19559694; (TS17, RT-PCR) PMID:19559694; 2 more
- Mir135a-1: (TS28, RT-PCR) PMID:19559694; (TS17, RT-PCR) PMID:19559694; 1 more
- Mir135a-2: (TS17, RT-PCR) PMID:19559694; (TS28, RT-PCR) PMID:19559694; 1 more
- Mir135b: (TS17, RT-PCR) PMID:19559694; (TS28, RT-PCR) PMID:19559694; 1 more
- Mir137: (TS28, RT-PCR) PMID:19559694; (TS17, RT-PCR) PMID:19559694; 1 more
- Mir139: (TS28, RT-PCR) PMID:19559694; (TS19, RT-PCR) PMID:19559694; 1 more
- Mir140: (TS19, RT-PCR) PMID:19559694; (TS28, RT-PCR) PMID:19559694; 1 more
- Mir141: (TS19, RT-PCR) PMID:19559694; (TS28, RT-PCR) PMID:19559694; 1 more
- Mir142: (TS17, RT-PCR) PMID:19559694; (TS26, RT-PCR) PMID:26327117; 2 more
- Mir142hg: (TS26, RT-PCR) PMID:26327117
- Mir145a (microRNA 145a): (TS17, RT-PCR) PMID:19559694; (TS28, RT-PCR) PMID:19559694; 1 more
- Mir146 (microRNA 146): (TS28, RT-PCR) PMID:19559694; (TS19, RT-PCR) PMID:19559694; 1 more
- Mir148a: (TS17, RT-PCR) PMID:19559694; (TS19, RT-PCR) PMID:19559694; 1 more
- Mir149: (TS28, RT-PCR) PMID:19559694; (TS17, RT-PCR) PMID:19559694; 1 more
- Mir150: (TS19, RT-PCR) PMID:19559694; (TS17, RT-PCR) PMID:19559694; 1 more
- Mir151: (TS28, RT-PCR) PMID:17597072
- Mir152: (TS17, RT-PCR) PMID:19559694; (TS28, RT-PCR) PMID:19559694; 1 more
- Mir154: (TS22, RT-PCR) PMID:32252341; (TS28, RT-PCR) PMID:32252341; 10 more
- Mir15a: (TS17, RT-PCR) PMID:19559694; (TS19, RT-PCR) PMID:19559694; 1 more
- Mir16-1: (TS28, RT-PCR) PMID:24982181; (TS28, RT-PCR) PMID:19559694; 2 more
- Mir16-2 (microRNA 16-2): (TS19, RT-PCR) PMID:19559694; (TS28, RT-PCR) PMID:19559694; 2 more
- Mir17: (TS20, RT-PCR) PMID:19559694; (TS20, RNA in situ) PMID:17765889; 19 more
- Mir18: (TS21, RT-PCR) PMID:21660949; (TS19, RT-PCR) PMID:21660949; 4 more
- Mir181a-1: (TS19, RT-PCR) PMID:19559694; (TS28, RT-PCR) PMID:19559694; 1 more
- Mir181a-2: (TS28, RT-PCR) PMID:19559694; (TS19, RT-PCR) PMID:19559694; 1 more
- Mir181c (microRNA 181c): (TS28, RT-PCR) PMID:17597072
- Mir182: (TS28, RT-PCR) PMID:19559694; (TS17, RT-PCR) PMID:19559694; 1 more
- Mir183 (microRNA 183): (TS19, RT-PCR) PMID:19559694; (TS28, RT-PCR) PMID:19559694; 1 more
- Mir184: (TS17, RT-PCR) PMID:19559694; (TS28, RT-PCR) PMID:19559694; 1 more
- Mir185: (TS28, RT-PCR) PMID:17597072; (TS28, RT-PCR) PMID:19559694; 2 more
- Mir186: (TS17, RT-PCR) PMID:19559694; (TS19, RT-PCR) PMID:19559694; 1 more
- Mir190a (microRNA 190a): (TS28, RT-PCR) PMID:19559694; (TS17, RT-PCR) PMID:19559694; 1 more
- Mir191: (TS17, RT-PCR) PMID:19559694; (TS28, RT-PCR) PMID:19559694; 1 more
- Mir193a: (TS17, RT-PCR) PMID:19559694; (TS28, RT-PCR) PMID:19559694; 1 more
- Mir194-1: (TS17, RT-PCR) PMID:19559694; (TS28, RT-PCR) PMID:19559694; 2 more
- Mir194-2: (TS19, RT-PCR) PMID:19559694; (TS28, RT-PCR) PMID:19559694; 2 more
- Mir195a: (TS28, RT-PCR) PMID:19559694; (TS17, RT-PCR) PMID:19559694; 1 more
- Mir199a-1: (TS17, RT-PCR) PMID:19559694; (TS28, RT-PCR) PMID:19559694; 1 more
- Mir199a-2: (TS28, RT-PCR) PMID:19559694; (TS17, RT-PCR) PMID:19559694; 1 more
- Mir19a: (TS25, RT-PCR) PMID:21660949; (TS19, RT-PCR) PMID:21660949; 7 more
- Mir19b-1 (microRNA 19b-1): (TS28, RT-PCR) PMID:21660949; (TS25, northern) PMID:17765889; 10 more
- Mir19b-2: (TS21, RT-PCR) PMID:21660949; (TS28, northern) PMID:17765889; 10 more
- Mir200a: (TS17, RT-PCR) PMID:19559694; (TS19, RT-PCR) PMID:19559694; 1 more
- Mir205: (TS28, RT-PCR) PMID:19559694; (TS19, RT-PCR) PMID:19559694; 2 more
- Mir205hg: (TS19, RNA in situ) PMID:30982661
- Mir20a: (TS20, RT-PCR) PMID:19559694; (TS25, RT-PCR) PMID:21660949; 11 more
- Mir210: (TS28, RT-PCR) PMID:19559694; (TS19, RT-PCR) PMID:19559694; 1 more
- Mir211: (TS28, RT-PCR) PMID:17597072
- Mir214: (TS28, RT-PCR) PMID:20534588; (TS28, RT-PCR) PMID:19559694; 2 more
- Mir218-1: (TS19, RT-PCR) PMID:19559694; (TS17, RT-PCR) PMID:19559694; 1 more
- Mir218-2: (TS28, RT-PCR) PMID:19559694; (TS17, RT-PCR) PMID:19559694; 1 more
- Mir219a-1: (TS17, RT-PCR) PMID:19559694; (TS28, RT-PCR) PMID:17597072; 2 more
- Mir219a-2: (TS17, RT-PCR) PMID:19559694; (TS28, RT-PCR) PMID:17597072; 2 more
- Mir21a: (TS17, RT-PCR) PMID:19559694; (TS19, RT-PCR) PMID:19559694; 1 more
- Mir221: (TS25, RT-PCR) PMID:23409087; (TS26, RT-PCR) PMID:23409087; 2 more
- Mir222: (TS28, RT-PCR) PMID:19559694; (TS19, RT-PCR) PMID:19559694
- Mir223 (microRNA 223): (TS28, RT-PCR) PMID:19559694; (TS19, RT-PCR) PMID:19559694; 1 more
- Mir223hg (Mir223 host gene): (TS28, RT-PCR) PMID:29716997
- Mir23a: (TS19, RT-PCR) PMID:19559694; (TS28, RT-PCR) PMID:19559694; 2 more
- Mir23b: (TS28, RT-PCR) PMID:19559694; (TS17, RT-PCR) PMID:19559694; 1 more
- Mir25 (microRNA 25): (TS28, RT-PCR) PMID:17597072; (TS28, RT-PCR) PMID:19559694; 2 more
- Mir26a-1: (TS17, RT-PCR) PMID:19559694; (TS28, RT-PCR) PMID:19559694; 1 more
- Mir26a-2: (TS17, RT-PCR) PMID:19559694; (TS28, RT-PCR) PMID:19559694; 1 more
- Mir27b: (TS28, RT-PCR) PMID:19559694; (TS17, RT-PCR) PMID:19559694; 1 more
- Mir28a: (TS28, RT-PCR) PMID:19559694; (TS17, RT-PCR) PMID:19559694; 1 more
- Mir291a: (TS23, RNA in situ) PMID:21267068
- Mir291b: (TS23, RNA in situ) PMID:21267068
- Mir296: (TS19, RT-PCR) PMID:19559694; (TS28, RT-PCR) PMID:19559694; 1 more
- Mir299a: (TS28, RT-PCR) PMID:19559694; (TS19, RT-PCR) PMID:19559694; 1 more
- Mir29a: (TS17, RT-PCR) PMID:19559694; (TS28, RT-PCR) PMID:19559694; 1 more
- Mir301: (TS28, RT-PCR) PMID:19559694; (TS19, RT-PCR) PMID:19559694
- Mir302a: (TS28, RT-PCR) PMID:19559694; (TS17, RT-PCR) PMID:19559694; 1 more
- Mir30a: (TS17, RT-PCR) PMID:19559694; (TS19, RT-PCR) PMID:19559694; 1 more
- Mir31: (TS28, RT-PCR) PMID:17597072
- Mir320: (TS28, RT-PCR) PMID:19559694; (TS28, RT-PCR) PMID:17597072; 2 more
- Mir322 (microRNA 322): (TS26, RT-PCR) PMID:41213800; (TS22, RT-PCR) PMID:27512039; 2 more
- Mir323 (microRNA 323): (TS27, RT-PCR) PMID:19264764; (TS28, RT-PCR) PMID:19559694; 2 more
- Mir324: (TS17, RT-PCR) PMID:19559694; (TS19, RT-PCR) PMID:19559694; 1 more
- Mir328: (TS17, RT-PCR) PMID:19559694; (TS19, RT-PCR) PMID:19559694; 1 more
- Mir329: (TS27, RT-PCR) PMID:19264764
- Mir331: (TS28, RT-PCR) PMID:19559694; (TS19, RT-PCR) PMID:19559694; 1 more
- Mir335: (TS28, RT-PCR) PMID:17597072; (TS28, RT-PCR) PMID:19559694; 3 more
- Mir337: (TS27, RT-PCR) PMID:19264764
- Mir338: (TS17, RT-PCR) PMID:19559694; (TS28, RT-PCR) PMID:19559694; 1 more
- Mir339: (TS17, RT-PCR) PMID:19559694; (TS19, RT-PCR) PMID:19559694; 2 more
- Mir340: (TS19, RT-PCR) PMID:19559694; (TS28, RT-PCR) PMID:19559694; 1 more
- Mir342: (TS17, RT-PCR) PMID:19559694; (TS19, RT-PCR) PMID:19559694; 1 more
- Mir344b: (TS28, RT-PCR) PMID:27034842
- Mir344c: (TS28, RT-PCR) PMID:27034842
- Mir34b: (TS28, RT-PCR) PMID:24982181
- Mir34c: (TS28, RT-PCR) PMID:24982181
- Mir370: (TS23, RT-PCR) PMID:23399934; (TS23, RNA in situ) PMID:23399934
- Mir376a: (TS27, RT-PCR) PMID:19264764
- Mir449a: (TS28, RT-PCR) PMID:24982181
- Mir449b: (TS28, RT-PCR) PMID:24982181
- Mir449c: (TS28, RT-PCR) PMID:24982181
- Mir450b: (TS26, northern) PMID:37553261
- Mir485: (TS26, northern) PMID:37553261
- Mir486: (TS28, northern) PMID:20142475
- Mir503: (TS26, northern) PMID:41213800; (TS26, northern) PMID:37553261; 2 more
- Mir503hg: (TS20, RT-PCR) PMID:36929003; (TS15, RT-PCR) PMID:36929003; 3 more
- Mir543: (TS26, northern) PMID:37553261
- Mir7-1: (TS28, RT-PCR) PMID:17597072
- Mir7-2: (TS28, RT-PCR) PMID:17597072
- Mir875: (TS22, RT-PCR) PMID:32188878
- Mir9-1: (TS19, RT-PCR) PMID:19559694; (TS28, RT-PCR) PMID:19559694; 2 more
- Mir9-2: (TS28, RT-PCR) PMID:17597072; (TS28, RT-PCR) PMID:19559694; 2 more
- Mir9-2hg: (TS28, RT-PCR) PMID:29716997
- Mir9-3: (TS28, RT-PCR) PMID:19559694; (TS28, RT-PCR) PMID:17597072; 2 more
- Mir92-1: (TS25, RT-PCR) PMID:21660949; (TS21, RT-PCR) PMID:21660949; 5 more
- Mir92-2: (TS28, RT-PCR) PMID:17597072
- Mir98: (TS28, RT-PCR) PMID:19559694; (TS19, RT-PCR) PMID:19559694; 1 more
- Mirc13: (TS28, RT-PCR) PMID:22570807
- Mirc26: (TS28, RT-PCR) PMID:22570807
- Mirc27: (TS26, knock-in reporter) PMID:22570807; (TS28, RT-PCR) PMID:22570807; 1 more
- Mirc28: (TS28, RT-PCR) PMID:22570807
- Mirc35hg: (TS28, RT-PCR) PMID:28819115
- Mirc6: (TS28, RT-PCR) PMID:29337408
- Mirg: (TS28, northern) PMID:19194500; (TS27, RT-PCR) PMID:19264764; 7 more
- Mirlet7a-1: (TS28, RT-PCR) PMID:19559694; (TS19, RT-PCR) PMID:19559694; 1 more
- Mirlet7a-2: (TS19, RT-PCR) PMID:19559694; (TS17, RT-PCR) PMID:19559694; 1 more
- Mis18a: (TS22, RNA in situ) PMID:14681479; (TS28, RT-PCR) PMID:12466854
- Mitf: (TS28, RT-PCR); (TS28, RT-PCR) PMID:12652657
- Mki67: (TS28, northern) PMID:9196061; (TS22, RNA in situ) PMID:14681479; 21 more
- Mknk1: (TS28, northern) PMID:9155017
- Mknk2: (TS28, northern) PMID:9155017
- Mkrn1: (TS28, northern) PMID:10843807
- Mks1 (MKS transition zone complex subunit 1): (TS23, RNA in situ) PMID:16415886
- Mlec: (TS23, RNA in situ) PMID:21267068
- Mlf1: (TS28, western) PMID:15116101
- Mlh1: (TS28, knock-in reporter) PMID:24194600
- Mlkl (mixed lineage kinase domain-like): (TS28, western) PMID:31519886
- Mllt3: (TS28, RT-PCR) PMID:11439343
- Mllt6: (TS24, knock-in reporter) PMID:21170927; (TS28, RT-PCR) PMID:21170927; 1 more
- Mlph: (TS28, RT-PCR) PMID:12221080; (TS28, northern) PMID:11504925
- Mlx: (TS28, knock-in reporter) PMID:24194600
- Mlxipl (MLX interacting protein-like): (TS22, RNA in situ) PMID:11230181
- Mlycd: (TS22, RNA in situ) PMID:14681479
- Mmaa (methylmalonic aciduria (cobalamin deficiency) type A): (TS20, RNA in situ) PMID:23022071
- Mmab: (TS20, RNA in situ) PMID:23022071; (TS19, RNA in situ) PMID:23022071
- Mmachc (methylmalonic aciduria cblC type, with homocystinuria): (TS19, RNA in situ) PMID:21536470
- Mmadhc: (TS19, RNA in situ) PMID:21536470
- Mmd: (TS28, RT-PCR) PMID:18769639
- Mme: (TS28, RT-PCR)
- Mmgt1: (TS23, RNA in situ) PMID:21267068
- Mmgt2: (TS28, knock-in reporter) PMID:24194600
- Mmp11: (TS24, RNA in situ) PMID:7743938; (TS23, RT-PCR) PMID:18639653; 5 more
- Mmp14: (TS23, RT-PCR) PMID:18639653; (TS27, RT-PCR) PMID:18639653; 5 more
- Mmp15: (TS22, RNA in situ) PMID:14681479
- Mmp16: (TS28, knock-in reporter); (TS28, RT-PCR)
- Mmp17: (TS28, knock-in reporter); (TS28, RT-PCR)
- Mmp19: (TS28, northern) PMID:11092553
- Mmp2 (matrix metallopeptidase 2): (TS25, RT-PCR) PMID:18639653; (TS27, northern) PMID:8743942; 5 more
- Mmp21: (TS28, RT-PCR) PMID:14691307
- Mmp23: (TS28, RT-PCR) PMID:10471791
- Mmp28: (TS28, RT-PCR) PMID:18639653; (TS23, RT-PCR) PMID:18639653; 2 more
- Mmp3: (TS27, RT-PCR) PMID:18639653; (TS25, RT-PCR) PMID:18639653; 2 more
- Mmp7 (matrix metallopeptidase 7): (TS28, RT-PCR) PMID:18639653; (TS28, RT-PCR) PMID:7579699; 3 more
- Mmp9 (matrix metallopeptidase 9): (TS23, RNA in situ) PMID:8563023; (TS28, RT-PCR) PMID:18639653; 4 more
- Mmrn1: (TS27, RT-PCR) PMID:14996434; (TS28, RT-PCR) PMID:14996434
- Mmrn2: (TS28, RT-PCR) PMID:14996434; (TS27, RT-PCR) PMID:14996434
- Mms19: (TS24, RNA in situ) PMID:15226823
- Mmut: (TS19, RNA in situ) PMID:23022071; (TS20, RNA in situ) PMID:23022071
- Mnat1: (TS28, RT-PCR)
- Mns1: (TS28, RT-PCR)
- Mob1a: (TS24, western) PMID:28346423; (TS22, western) PMID:28346423; 2 more
- Mob2: (TS28, knock-in reporter) PMID:24194600
- Mocs2: (TS28, RT-PCR) PMID:27138983; (TS28, western) PMID:27138983
- Mogs: (TS22, RNA in situ) PMID:14681479
- Morc3: (TS22, RNA in situ) PMID:12466854
- Morf4l1: (TS24, northern) PMID:15923606; (TS26, northern) PMID:15923606; 2 more
- Morf4l2: (TS28, northern) PMID:15923606; (TS24, northern) PMID:15923606; 1 more
- Morn3: (TS26, RT-PCR) PMID:27914912
- Morn5: (TS26, RT-PCR) PMID:27914912
- Mosmo: (TS21, RNA in situ) PMID:34486668
- Moxd1: (TS28, knock-in reporter) PMID:24194600
- Mpc1: (TS28, western) PMID:27176894
- Mpg: (TS28, northern) PMID:8838797; (TS28, northern) PMID:11062720; 1 more
- Mpl: (TS28, northern) PMID:7862460
- Mpp2 (membrane protein, palmitoylated 2 (MAGUK p55 subfamily member 2)): (TS28, knock-in reporter) PMID:24194600
- Mpzl1 (myelin protein zero-like 1): (TS28, knock-in reporter) PMID:24194600; (TS28, RT-PCR) PMID:17440960; 1 more
- Mpzl2 (myelin protein zero-like 2): (TS28, RNase protection) PMID:9585423; (TS28, RT-PCR) PMID:29982980
- Mrap: (TS23, RNA in situ) PMID:21267068; (TS24, RNA in situ) PMID:12036298
- Mras: (TS28, western) PMID:16980617
- Mrc1: (TS22, immunohistochemistry) PMID:9560474
- Mrc2: (TS25, RT-PCR) PMID:18639653; (TS28, northern) PMID:8702911; 4 more
- Mreg (melanoregulin): (TS28, northern) PMID:15550542
- Mrfap1: (TS28, northern) PMID:15367658
- Mrm3 (mitochondrial rRNA methyltransferase 3): (TS28, knock-in reporter) PMID:24194600
- Mrpl18: (TS28, knock-in reporter) PMID:24194600
- Mrpl20: (TS23, RNA in situ) PMID:21267068
- Mrpl22: (TS28, RT-PCR) PMID:32376682; (TS28, knock-in reporter) PMID:24194600
- Mrpl23: (TS22, RNA in situ) PMID:9344651; (TS28, RT-PCR) PMID:9344651; 3 more
- Mrpl3: (TS28, RT-PCR) PMID:32376682
- Mrpl39: (TS28, RT-PCR) PMID:12466854
- Mrpl40: (TS28, RT-PCR) PMID:14614146
- Mrpl44: (TS28, RT-PCR) PMID:32376682
- Mrpl47: (TS28, knock-in reporter) PMID:24194600
- Mrpl51 (mitochondrial ribosomal protein L51): (TS28, knock-in reporter) PMID:24194600
- Mrpl58: (TS28, knock-in reporter) PMID:24194600
- Mrps18c: (TS28, RT-PCR) PMID:32376682; (TS28, knock-in reporter) PMID:24194600; 1 more
- Mrps22: (TS28, RT-PCR) PMID:32376682
- Mrps25: (TS28, knock-in reporter) PMID:24194600
- Mrps27: (TS23, RNA in situ) PMID:21267068
- Mrps33: (TS28, northern) PMID:10217254
- Mrps6: (TS28, RT-PCR) PMID:12466854
- Mrtfa: (TS28, northern) PMID:12397177
- Mrtfb: (TS28, northern) PMID:12397177
- Ms4a1: (TS28, RT-PCR)
- Msc: (TS28, RNase protection) PMID:9767165
- Msh2: (TS27, northern) PMID:8812455
- Msh5: (TS28, RT-PCR) PMID:10556423
- Msh6: (TS27, northern) PMID:8812455
- Msi2: (TS28, northern) PMID:11588182
- Msln (mesothelin): (TS28, northern) PMID:10733593; (TS28, RT-PCR) PMID:10733593
- Mslnl: (TS23, RNA in situ) PMID:21267068
- Msn: (TS28, knock-in reporter) PMID:24194600
- Msr1: (TS28, immunohistochemistry) PMID:12101265; (TS28, RT-PCR)
- Msra: (TS22, RNA in situ) PMID:14681479
- Msrb3: (TS23, RNA in situ) PMID:21267068
- Mst1r: (TS28, northern) PMID:8545120; (TS24, RNase protection) PMID:8545120; 2 more
- Msto1: (TS22, RNA in situ) PMID:14681479
- Msx1: (TS22, RT-PCR) PMID:23341776; (TS24, RT-PCR) PMID:23341776
- mt-Atp6: (TS22, RNA in situ) PMID:14681479
- mt-Co3: (TS22, RNA in situ) PMID:14681479
- mt-Nd3: (TS28, RT-PCR)
- Mt1: (TS28, RT-PCR) PMID:27914912; (TS26, RT-PCR) PMID:27914912
- Mt2: (TS26, RT-PCR) PMID:27914912
- Mtap: (TS22, RNA in situ) PMID:14681479
- Mtch2: (TS28, knock-in reporter) PMID:24194600
- Mtcp1: (TS28, RT-PCR)
- Mterf4: (TS20, RT-PCR) PMID:22214595; (TS23, RNA in situ) PMID:22214595; 2 more
- Mtf1: (TS28, knock-in reporter) PMID:24194600
- Mtf2: (TS22, RNA in situ) PMID:14681479
- Mtfr2: (TS28, RT-PCR) PMID:20568109
- Mthfd1: (TS22, RNA in situ) PMID:14681479; (TS28, RT-PCR) PMID:24733394
- Mthfd1l (methylenetetrahydrofolate dehydrogenase (NADP+ dependent) 1-like): (TS28, RT-PCR) PMID:24733394; (TS22, RNA in situ) PMID:14681479
- Mthfd2: (TS28, RT-PCR) PMID:24733394; (TS22, RNA in situ) PMID:14681479
- Mthfd2l: (TS28, RT-PCR) PMID:24733394
- Mthfs: (TS22, RNA in situ) PMID:14681479
- Mthfsl: (TS22, RNA in situ) PMID:14681479
- Mtmr1: (TS21, RT-PCR) PMID:12217958; (TS22, RNA in situ) PMID:14681479; 2 more
- Mtmr2: (TS24, RNA in situ) PMID:12045210; (TS28, knock-in reporter); 1 more
- Mtmr3: (TS22, RNA in situ) PMID:14681479; (TS28, knock-in reporter) PMID:24194600
- Mtmr7: (TS23, RNA in situ) PMID:21267068; (TS22, RNA in situ) PMID:14681479
- Mtnr1a: (TS28, RT-PCR)
- Mtor: (TS27, immunohistochemistry) PMID:19710174; (TS27, western) PMID:19710174
- Mtpn: (TS22, RNA in situ) PMID:14681479
- Mtss1: (TS28, northern) PMID:12482861; (TS20, RNA in situ) PMID:12482861
- Mtss2: (TS28, RNA in situ) PMID:18413296; (TS23, RNA in situ) PMID:21267068; 1 more
- Mttp: (TS28, RNase protection) PMID:10553000
- Mtus1: (TS19, RT-PCR) PMID:24288149; (TS21, RT-PCR) PMID:24288149; 2 more
